PHENOLPHTHALEIN
Homo sapiens, Probes & Drugs

Targets (15):
- LMNA (lamin A/C): biochemical pActivity 7.6
- MEN1 (menin 1): biochemical pActivity 4.55
- CYP3A4 (cytochrome P450 family 3 subfamily A member 4): biochemical pActivity 5.3
- TSHR (thyroid stimulating hormone receptor): biochemical pActivity 4.8
- ESR2 (estrogen receptor 2): biochemical pActivity 4.85
- LEF: biochemical pActivity 5.6
- THYA: biochemical pActivity 5.85
- MAPT (microtubule associated protein tau): biochemical pActivity 4.45
- GPR55 (G protein-coupled receptor 55): biochemical pActivity 5.18
- HSD17B10 (hydroxysteroid 17-beta dehydrogenase 10): biochemical pActivity 4.6
- TYMS (thymidylate synthetase): biochemical pActivity 5.92
- ALDH1A1 (aldehyde dehydrogenase 1 family member A1): biochemical pActivity 4.4
- KMT2A (lysine methyltransferase 2A): biochemical pActivity 4.55
- ALOX15 (arachidonate 15-lipoxygenase): biochemical pActivity 4.5
- ESR1 (estrogen receptor 1): agonist; biochemical pActivity 5.43
